microRNA set: negative regulation of necroptotic process (GO:0060546)
Species: Homo sapiens
Database: miEAA, GO Annotations indirect mature

microRNAs (176):
hsa-let-7a-5p hsa-let-7b-5p hsa-let-7c-5p hsa-let-7d-5p hsa-let-7e-5p hsa-let-7f-5p hsa-let-7g-5p hsa-let-7i-5p hsa-miR-100-5p hsa-miR-106a-5p hsa-miR-106b-5p hsa-miR-10a-5p hsa-miR-1226-5p hsa-miR-1229-3p hsa-miR-124-3p hsa-miR-1270 hsa-miR-128-3p hsa-miR-1291 hsa-miR-130b-5p hsa-miR-138-1-3p hsa-miR-154-5p hsa-miR-155-5p hsa-miR-15a-5p hsa-miR-15b-5p hsa-miR-16-5p
hsa-miR-17-5p hsa-miR-1827 hsa-miR-18a-5p hsa-miR-191-5p hsa-miR-1914-3p hsa-miR-193b-3p hsa-miR-194-3p hsa-miR-195-5p hsa-miR-19b-1-5p hsa-miR-202-3p hsa-miR-204-5p hsa-miR-20a-5p hsa-miR-20b-5p hsa-miR-21-5p hsa-miR-216a-3p hsa-miR-216b-5p hsa-miR-224-5p hsa-miR-2278 hsa-miR-2392 hsa-miR-26b-5p hsa-miR-27a-3p hsa-miR-27b-3p hsa-miR-296-3p hsa-miR-296-5p hsa-miR-29a-3p
hsa-miR-29b-3p hsa-miR-29c-3p hsa-miR-302a-3p hsa-miR-302b-3p hsa-miR-302c-3p hsa-miR-302d-3p hsa-miR-302e hsa-miR-30a-5p hsa-miR-3129-3p hsa-miR-3150b-3p hsa-miR-3173-5p hsa-miR-3175 hsa-miR-3184-5p hsa-miR-320a-3p hsa-miR-328-3p hsa-miR-331-3p hsa-miR-335-5p hsa-miR-340-5p hsa-miR-34a-5p hsa-miR-3606-3p hsa-miR-3609 hsa-miR-362-5p hsa-miR-3662 hsa-miR-3675-3p hsa-miR-3681-3p
hsa-miR-3682-5p hsa-miR-372-3p hsa-miR-373-3p hsa-miR-374a-5p hsa-miR-374b-5p hsa-miR-375-3p hsa-miR-376a-3p hsa-miR-376b-3p hsa-miR-377-5p hsa-miR-3929 hsa-miR-423-3p hsa-miR-423-5p hsa-miR-424-5p hsa-miR-4263 hsa-miR-4458 hsa-miR-4475 hsa-miR-4478 hsa-miR-4500 hsa-miR-4502 hsa-miR-4639-3p hsa-miR-4639-5p hsa-miR-4649-3p hsa-miR-4691-5p hsa-miR-4704-3p hsa-miR-4710
hsa-miR-4711-5p hsa-miR-4722-5p hsa-miR-4728-5p hsa-miR-4735-5p hsa-miR-4738-3p hsa-miR-4768-3p hsa-miR-4775 hsa-miR-4784 hsa-miR-4793-5p hsa-miR-4796-3p hsa-miR-485-5p hsa-miR-495-3p hsa-miR-497-5p hsa-miR-5000-5p hsa-miR-500b-5p hsa-miR-513a-3p hsa-miR-513c-3p hsa-miR-5194 hsa-miR-5196-3p hsa-miR-519d-3p hsa-miR-520a-3p hsa-miR-520b-3p hsa-miR-520c-3p hsa-miR-520d-3p hsa-miR-520e-3p
hsa-miR-526b-3p hsa-miR-548ah-5p hsa-miR-548e-5p hsa-miR-5583-5p hsa-miR-5682 hsa-miR-5688 hsa-miR-5700 hsa-miR-576-5p hsa-miR-578 hsa-miR-590-3p hsa-miR-6086 hsa-miR-652-3p hsa-miR-665 hsa-miR-668-3p hsa-miR-6730-5p hsa-miR-6731-5p hsa-miR-6734-5p hsa-miR-6735-3p hsa-miR-6738-5p hsa-miR-6746-5p hsa-miR-6771-5p hsa-miR-6775-3p hsa-miR-6792-3p hsa-miR-6794-3p hsa-miR-6799-3p
hsa-miR-6808-5p hsa-miR-6834-5p hsa-miR-6838-5p hsa-miR-6845-3p hsa-miR-6851-3p hsa-miR-6871-3p hsa-miR-6884-5p hsa-miR-6893-5p hsa-miR-7112-3p hsa-miR-7160-5p hsa-miR-744-3p hsa-miR-744-5p hsa-miR-767-5p hsa-miR-7845-5p hsa-miR-7852-3p hsa-miR-7855-5p hsa-miR-8085 hsa-miR-877-3p hsa-miR-922 hsa-miR-92a-3p hsa-miR-92b-3p hsa-miR-93-5p hsa-miR-940 hsa-miR-942-3p hsa-miR-96-5p
hsa-miR-98-5p
